essential tremor 4
Drosophila melanogaster, Alliance of Genome Resources disease annotations

An essential tremor that has material basis in heterozygous mutation in FUS on chromosome 16p11.2.

Identifier: DOID:0111431
Synonyms: ETM4; hereditary essential tremor 4
Parent terms: is a autosomal dominant disease; is a essential tremor
Evidence codes: IEA electronic annotation

Associated genes (1):
- caz (cabeza): implicated via orthology, IEA based on FUS (Hsa)
